microRNA set: NONMMUG026980
Species: Mus musculus
Database: miEAA, NPInter precursor

microRNAs (1):
- mmu-mir-451a
